Organism: Mus musculus
Source: Enrichr library CellMarker 2024
Set type: marker genes of a cell type
Resource: http://bio-bigdata.hrbmu.edu.cn/CellMarker/

Genes (83):
Sema3d, Pde7b, Lrch4, Pid1, Kank1, Gpr17, Olig1, Olig2, Rap1gap, Serpine2, Nav1, C1ql1, Qpct, Traf4, Dscam, Epn2, Plpp4, Tmem255b, Cntn1, Gria4, Sema5a, Pcdh11x, Armh4, Matn4, G0s2,
Enpp2, Megf11, Rlbp1, Sema5b, Ppfibp1, Wipf1, Usp24, Slc1a1, Ptprz1, Itpr2, Cdo1, Dock1, Tox, Snx25, Kif13a, Mmp16, Tns3, Xylt1, Myt1, Adam12, Cspg4, Sh3d19, Pllp, Zeb1, Cacng4,
Phlda1, Emid1, Sh3bp4, Neu4, Ptpre, Nxph1, Susd5, Vxn, Brinp1, Gria3, Gjc3, Pdgfra, Tnr, Pcdh15, Kcnip3, Sulf2, Slc9a9, Arhgap31, Brinp3, Tpm1, Bcas1, Fchsd2, Vcan, Slc35f1, Spon1,
Ppp2r2b, Nova1, Snx22, Tmem132d, Chst11, Sox6, Tspan6, Sox10

Set: Oligodendrocyte Precursor Cell Brain Mouse
